Disease: primary autosomal recessive microcephaly 29
Species: Xenopus laevis
Database: Alliance of Genome Resources disease annotations
Description: A primary autosomal recessive microcephaly that is characterized by small head circumference apparent at birth and associated with global developmental delay, impaired intellectual development, speech delay, and behavioral abnormalities and that has material basis in homozygous mutation in the PDCD6IP gene on chromosome 3p22.
Identifier: DOID:0051040
Synonyms: MCPH29
Parent terms: is a autosomal recessive primary microcephaly
Evidence codes: IEA electronic annotation

Associated genes (1):
- pdcd6ip.L (programmed cell death 6 interacting protein L homeolog): implicated via orthology, IEA based on PDCD6IP (Hsa)
